negative regulation of synaptic vesicle exocytosis
Danio rerio, Gene Ontology annotations

Any process that stops, prevents or reduces the frequency, rate or extent of synaptic vesicle exocytosis.

Identifier: GO:2000301
Parent terms: is a negative regulation of regulated secretory pathway; is a regulation of synaptic vesicle exocytosis
Regulates: negatively regulates synaptic vesicle exocytosis
Aspect: biological process
Evidence codes: IBA biological aspect of ancestor

Genes annotated directly (2):
- rap1b (RAP1B, member of RAS oncogene family): involved in, IBA
- rap1ab (RAP1A, member of RAS oncogene family b): involved in, IBA
